# kyphosis

Organism: Caenorhabditis elegans
Source: Alliance of Genome Resources disease annotations
Evidence codes: IEA electronic annotation

A bone structure disease that has material basis in an abnormal curvature located in vertebral column.

Associated genes (1):
- elpc-1 (Elongator complex protein 1): implicated via orthology, IEA based on ELP1 (Hsa)

Further genes annotated to more specific terms (5):
- ocr-4 (Ion transport domain-containing protein)
- nfi-1 (Nuclear factor I family protein)
- fkb-7 (peptidylprolyl isomerase)
- osm-9 (Ion transport domain-containing protein)
- srdf-3 (Polyprenal reductase)

Identifier: DOID:4667
Synonyms: kyphoses; kyphosis deformity of spine
Parent terms: is a Spinal Curvatures
Child terms with annotated genes: Kahrizi syndrome (1); parastremmatic dwarfism (2); Scheuermann's disease (1); Kyphoscoliosis (1)
